DGIdb Drug Targets 2026
Organism: Homo sapiens
Source: Harmonizome
Sets of proteins targeted by drugs by data aggregation

## 5S-HPETE
Genes: OXER1

## A317491
Genes: P2RX3

## SAR-125844
Genes: MET

## MEFLOQUINE
A racemate composed of (+)-(11R,2'S)- and (-)-(11S,2'R)-enantiomers of mefloquine. An antimalarial agent which acts as a blood schizonticide; its mechanism of action is unknown. (Chemical Entities of Biological Interest Ontology, CHEBI_63609)
Genes: ADORA1, ADORA2A

## TG4-155
Genes: PTGER2

## ML385
Genes: NFE2L2

## TERAMEPROCOL
Genes: SP1

## ML375
Genes: CHRM5

## MLI-2
Genes: LRRK2

## BI-2545
Genes: ENPP2

## [3H]BWA868C
Genes: PTGDR

## SABCOMELINE
Genes: CHRM5, CHRM4, CHRM3, CHRM1

## FK-881
Genes: PTGS1, PTGS2

## LOMETREXOL
Genes: PRPS1, FOLR2, GART, FOLR1, SLC19A1

## PAULLONE
Genes: SIRT2

## A68930
Genes: DRD5, DRD1, KDM4E, CYP2C9, CYP2C19

## AMTHAMINE
Genes: HRH2

## BEFLOXATONE
Genes: MAOA

## LACTISOLE
Genes: TAS1R3

## OLPRINONE
Genes: EHMT2

## NETOGLITAZONE
Genes: PPARG

## DIBUCAINE
Genes: MYO9B, SCN5A, SCN10A, KDM4E, GMNN, CYP1A2

## AH23848
Genes: TBXA2R, PTGER4

## ML252
Genes: KCNQ4, KCNQ2, KCNQ1

## CHRYSOERIOL
Genes: NFKB2, RELA, NFKB1

## PALOMID 529
Genes: MTOR

## LUPEOL
A pentacyclic triterpenoid that is lupane in which the hydrogen at the 3beta position is substituted by a hydroxy group. It occurs in the skin of lupin seeds, as well as in the latex of fig trees and of rubber plants. It is also found in many edible fruits and vegetables. (Chemical Entities of Biological Interest Ontology, CHEBI_6570)
Genes: TOP2A

## TANDOSPIRONE
Genes: HTR1A

## NF023
Genes: P2RX1

## STROBOPININ
Genes: HSPA5

